GO term: translational elongation
Species: Dictyostelium discoideum
Database: Gene Ontology annotations
Description: The successive addition of amino acid residues to a nascent polypeptide chain during protein biosynthesis.
Identifier: GO:0006414
Synonyms: translation elongation
Parent terms: is a macromolecule biosynthetic process; part of translation
Child terms with annotated genes: cytoplasmic translational elongation (14); translational readthrough (2); mitochondrial translational elongation (4)
Aspect: biological process
Evidence codes: IBA biological aspect of ancestor; IDA direct assay; IEA electronic annotation; ISS sequence or structural similarity

Genes annotated directly (11):
- cinC (elongation factor 2): involved in, IBA
- efa1B (elongation factor 1 beta): acts upstream of or within, ISS PMID:9546041 | involved in, IEA; IBA
- efa1G (elongation factor 1 gamma): involved in, IEA; IBA
- efaAI (elongation factor 1 alpha): involved in, IDA PMID:2215665; IEA; IBA
- efaAII (elongation factor 1 alpha): involved in, IDA PMID:2215665; IEA; IBA
- efbA (elongation factor 2): involved in, IBA
- eif5a (eukaryotic translation initiation factor 5A): involved in, IEA; IBA
- gtpbp1 (GTP-binding protein 1): involved in, IBA
- ndkC-1 (NDP kinase): involved in, IDA PMID:7733916
- ndkC-2 (NDP kinase): involved in, IDA PMID:7733916
- tufM (elongation factor Tu domain-containing protein): acts upstream of or within, ISS | involved in, IEA; ISS

Genes annotated directly: involved in, IEA (10):
- tsfm (elongation factor Ts)
- gfm2 (mitochondrial translation elongation factor G)
- DDB_G0273555 (hypothetical protein)
- DDB_G0280703 (elongation factor 1b-related protein)
- rplp1B (60S acidic ribosomal protein P1 beta)
- rplP1 (60S acidic ribosomal protein P1)
- gfm1 (mitochondrial translation elongation factor G)
- DDB_G0273411 (hypothetical protein)
- rplP2 (60S acidic ribosomal protein P2)
- DDB_G0286023 (elongation factor 1b-related protein)

Further genes annotated to more specific terms (16):
pelo elp sepsecs ascc3 DDB_G0289583 DDB_G0285529 DDB_G0272911 DDB_G0272933 DDB_G0285531 DDB_G0275581 rnf160 DDB_G0269884 DDB_G0270386 gpbB ascc2 HBS1
